Organism: Homo sapiens
Source: miEAA, miRWalk GO mature

microRNAs (8):
- hsa-miR-196a-5p
- hsa-miR-17-5p
- hsa-miR-15b-5p
- hsa-miR-148a-3p
- hsa-miR-128-3p
- hsa-miR-92a-3p
- hsa-miR-183-5p
- hsa-miR-21-5p

microRNA set: GO0021952 central nervous system projection neuron axonogenesis
